GMP salvage
Macaca mulatta, Gene Ontology annotations

Any process which produces guanosine monophosphate from derivatives of it, without de novo synthesis.

Identifier: GO:0032263
Parent terms: is a GMP biosynthetic process; is a purine ribonucleotide salvage
Aspect: biological process
Evidence codes: IBA biological aspect of ancestor; IEA electronic annotation

Genes annotated directly (4):
- ADA (adenosine deaminase): involved in, IEA
- ADK (adenosine kinase): involved in, IEA
- AMPD1 (adenosine monophosphate deaminase 1): involved in, IEA
- HPRT1 (hypoxanthine phosphoribosyltransferase 1): involved in, IBA; IEA
